Gene set: PMC4641642-pone.0142229.s010.xls-AP2-GeneSymbol GTF3A
Species: Homo sapiens
Database: Enrichr library Rummagene transcription factors
Study: PMC4641642
Set type: gene sets mined from supplementary tables of open-access papers
Resource: https://rummagene.com/

Genes (185):
ABHD3 ABHD5 ACTA2 ADD1 ADGRG1 ANXA2 ANXA2P2 ANXA3 ANXA6 AP5S1 ARL6IP1 ASF1B ASS1 ATG3 ATP2B4 AUNIP BCL3 BIRC3 BRCA2 BST2 C1GALT1 CALHM2 CAPN2 CAVIN1 CAVIN3
CCN1 CCNF CCT5 CDC20 CDC7 CDK2 CDKN2A CHEK1 CHEK2 CIB1 CKS1B CKS2 COL5A1 COQ2 COX5A CSRP1 CSTF2 DAB2 DDHD2 DDIT4 DDR1 DHFR DHFR2 DNMT1 DPP3
DSN1 EFNA1 ELF4 EPB41L4B ETFA EXOC5 FANCA FERMT2 FIS1 FN3KRP GALNT11 GARRE1 GATA2 GGCT GNG11 GPX1 GPX7 GSTP1 GYPC HACD2 HEY2 HMCES HNRNPF HPRT1 IER5
IFT88 IL4R ING2 IRF1 ISG15 ITPKC ITPR3 JOSD1 KIF20A KLF13 KRT19 LAMB2 LAMB3 LAPTM4A LDHA LTBP3 MAP2K1 MAP3K12 MAP4 MAPK9 MCM2 MCM3 MCM6 MED16 MELK
MET MSRB2 MST1R MSX1 MT1X MT2A MTERF1 MTHFS MUC1 MYG1 MYO10 MYO1E NEIL3 NEK2 NMI NOP53 NPC1 NQO1 ORAI3 OSBPL2 OXSR1 PALS1 PANX1 PARP1 PBK
PDCD10 PHLDA2 PIP4K2B PKMYT1 PKP2 PLAU PLEK2 PLEKHA5 PLK3 PLOD2 POLR1G POMT1 PPP4R1 PPT2 PSMB9 PSME2 PSMG1 PTH1R PUDP RASGRP2 RBM47 RESF1 RNF13 RNF141 RRM1
RRM2 RUNX1 S100A6 SAMHD1 SASH1 SDC4 SEMA3F SESN1 SETBP1 SH2D4A SHB SHCBP1 SIK1 SLC20A1 TAGLN2 TAP1 TFRC THYN1 TICAM1 TMC6 TNFAIP1 TNFAIP2 TNFRSF10A TNFRSF10B TNFRSF10C
TNFRSF10D TOP2A TTC3 TUBG1 VDAC1 WDR55 XRCC4 ZFTA ZNF248 ZSWIM8
